Compound: Fordine
Species: Homo sapiens
Database: DSigDB
Evidence: text mining of abstracts

Genes named with it (7):
- TNF (tumor necrosis factor): PMID 23313706, 24067473, 23810507, 19795377, 19795377
- AATF (apoptosis antagonizing transcription factor): PMID 21107640, 19909771, 23262302, 21502597, 23273608, 19939421
- APP (amyloid beta precursor protein): PMID 22922281, 23126198, 24063218, 24063218, 23627094, 21289607
- IL6 (interleukin 6): PMID 24422705, 23313706, 20885931, 24067473, 24935330, 24857910
- ACHE (acetylcholinesterase (Yt blood group)): PMID 23186408, 23827878, 24872501, 20851778, 23346936, 25014530
- CASP3 (caspase 3): PMID 24888717, 22112162, 22120967, 24190328, 24935330, 24857910
- SLC7A1 (solute carrier family 7 member 1): PMID 24564105, 21861359, 24888717, 24935330, 24857910
